Organism: Homo sapiens
Source: GenCC gene-disease validity submissions

Genes (1):
- SCN9A (sodium voltage-gated channel alpha subunit 9): limited (autosomal dominant, Ambry Genetics); strong (autosomal dominant, Labcorp Genetics (formerly Invitae)) PMID:19763161 PMID:23895530

Disease: generalized epilepsy with febrile seizures plus, type 7
Identifier: MONDO:0013470
